# positive regulation of uterine smooth muscle contraction

Organism: Mus musculus
Source: Gene Ontology annotations
Aspect: biological process
Evidence codes: IBA biological aspect of ancestor; IEA electronic annotation; ISO sequence orthology; ISS sequence or structural similarity

Any process that increases the frequency, rate or extent of uterine smooth muscle contraction.

Genes annotated directly (5):
- Lck (lck proto-oncogene, Src family tyrosine kinase): involved in, ISO
- Gper1 (G protein-coupled estrogen receptor 1): involved in, ISS; IEA; ISO
- Oxt (oxytocin): involved in, IBA; ISO; IEA
- Adra2b (adrenergic receptor, alpha 2b): involved in, ISO
- Oxtr (oxytocin receptor): involved in, ISS; ISO; IEA

Genes annotated directly: involved in, ISO; IEA (4):
Abat, Tacr3, Tacr2, Tacr1

Identifier: GO:0070474
Synonyms: positive regulation of myometrial contraction; positive regulation of myometrial smooth muscle contraction; positive regulation of myometrium contraction; up regulation of uterine smooth muscle contraction; up-regulation of uterine smooth muscle contraction; upregulation of uterine smooth muscle contraction
Parent terms: is a positive regulation of smooth muscle contraction; is a regulation of uterine smooth muscle contraction
Regulates: positively regulates uterine smooth muscle contraction
